Organism: Homo sapiens
Source: Harmonizome dataset Reactome Pathways 2024
Set type: pathway
Association: protein-pathway associations from curated pathways
Measurement: association by literature curation

Genes (60):
- GABRA3 (gamma-aminobutyric acid type A receptor subunit alpha3)
- GABRR2 (gamma-aminobutyric acid type A receptor subunit rho2)
- GNB3 (G protein subunit beta 3)
- GNG3 (G protein subunit gamma 3)
- KCNJ6 (potassium inwardly rectifying channel subfamily J member 6)
- KCNJ15 (potassium inwardly rectifying channel subfamily J member 15)
- KCNJ2 (potassium inwardly rectifying channel subfamily J member 2)
- GABRA4 (gamma-aminobutyric acid type A receptor subunit alpha4)
- GNB1 (G protein subunit beta 1)
- ADCY8 (adenylate cyclase 8)
- ADCY4 (adenylate cyclase 4)
- NPTN (neuroplastin)
- GNAI1 (G protein subunit alpha i1)
- GABRR1 (gamma-aminobutyric acid type A receptor subunit rho1)
- ADCY6 (adenylate cyclase 6)
- GNG12 (G protein subunit gamma 12)
- GABRG2 (gamma-aminobutyric acid type A receptor subunit gamma2)
- GNG7 (G protein subunit gamma 7)
- GNGT2 (G protein subunit gamma transducin 2)
- GNB5 (G protein subunit beta 5)
- GNGT1 (G protein subunit gamma transducin 1)
- GABBR2 (gamma-aminobutyric acid type B receptor subunit 2)
- ADCY5 (adenylate cyclase 5)
- GNG10 (G protein subunit gamma 10)
- ADCY9 (adenylate cyclase 9)
- GABRB1 (gamma-aminobutyric acid type A receptor subunit beta1)
- GABRA6 (gamma-aminobutyric acid type A receptor subunit alpha6)
- GNG8 (G protein subunit gamma 8)
- KCNJ16 (potassium inwardly rectifying channel subfamily J member 16)
- GNG2 (G protein subunit gamma 2)
- GABRA2 (gamma-aminobutyric acid type A receptor subunit alpha2)
- GABRA5 (gamma-aminobutyric acid type A receptor subunit alpha5)
- GNG4 (G protein subunit gamma 4)
- ADCY1 (adenylate cyclase 1)
- GNG5 (G protein subunit gamma 5)
- KCNJ10 (potassium inwardly rectifying channel subfamily J member 10)
- GNAI3 (G protein subunit alpha i3)
- GNAT3 (G protein subunit alpha transducin 3)
- GNB2 (G protein subunit beta 2)
- GNG11 (G protein subunit gamma 11)
- KCNJ12 (potassium inwardly rectifying channel subfamily J member 12)
- GABRQ (gamma-aminobutyric acid type A receptor subunit theta)
- GABRG3 (gamma-aminobutyric acid type A receptor subunit gamma3)
- KCNJ3 (potassium inwardly rectifying channel subfamily J member 3)
- ADCY2 (adenylate cyclase 2)
- KCNJ5 (potassium inwardly rectifying channel subfamily J member 5)
- GNAI2 (G protein subunit alpha i2)
- GNB4 (G protein subunit beta 4)
- GABRB3 (gamma-aminobutyric acid type A receptor subunit beta3)
- GABRR3 (gamma-aminobutyric acid type A receptor subunit rho3)
- ADCY3 (adenylate cyclase 3)
- GNG13 (G protein subunit gamma 13)
- ARHGEF9 (Cdc42 guanine nucleotide exchange factor 9)
- KCNJ4 (potassium inwardly rectifying channel subfamily J member 4)
- KCNJ9 (potassium inwardly rectifying channel subfamily J member 9)
- GABRB2 (gamma-aminobutyric acid type A receptor subunit beta2)
- GNAL (G protein subunit alpha L)
- ADCY7 (adenylate cyclase 7)
- GABRA1 (gamma-aminobutyric acid type A receptor subunit alpha1)
- GABBR1 (gamma-aminobutyric acid type B receptor subunit 1)

Gene set: GABA receptor activation
Link: https://reactome.org/PathwayBrowser/#/R-HSA-977443
